Organism: Xenopus tropicalis
Source: Gene Ontology annotations
Aspect: biological process
Evidence codes: IBA biological aspect of ancestor; IEA electronic annotation

Genes annotated directly (2):
- haao (3-hydroxyanthranilate 3,4-dioxygenase): acts upstream of or within, IEA | involved in, IBA
- ido2 (indoleamine 2,3-dioxygenase 2): involved in, IBA

Genes annotated directly: acts upstream of or within, IEA (4):
nadsyn1, afmid, kynu, kmo

GO term: 'de novo' NAD+ biosynthetic process from L-tryptophan
The chemical reactions and pathways resulting in the formation of nicotinamide adenine dinucleotide (NAD+), beginning with the catabolism of L-tryptophan into the precursor quinolinate. NAD+ is a coenzyme that interconverts with its reduced form, NADH, in many redox and catabolic reactions.
Identifier: GO:0034354
Synonyms: 'de novo' NAD biosynthetic process from L-tryptophan
Parent terms: is a aromatic amino acid metabolic process; is a NAD+ biosynthetic process; is a indole-containing compound metabolic process; is a proteinogenic amino acid metabolic process
